# Mcm7 (minichromosome maintenance complex component 7)

Organism: Mus musculus
Source: RegNetwork

Targets (113):
- Asf1b (anti-silencing function 1B histone chaperone)
- Atr (ataxia telangiectasia and Rad3 related)
- Atrip (ATR interacting protein)
- Aurka (aurora kinase A)
- Aurkb (aurora kinase B)
- Birc5 (baculoviral IAP repeat-containing 5)
- Bub1b (BUB1B, mitotic checkpoint serine/threonine kinase)
- Ccna2 (cyclin A2)
- Ccnb1 (cyclin B1)
- Ccnb2 (cyclin B2)
- Ccnd1 (cyclin D1)
- Cdc20 (cell division cycle 20)
- Cdc25c (cell division cycle 25C)
- Cdc45 (cell division cycle 45)
- Cdc7 (cell division cycle 7)
- Cdca5 (cell division cycle associated 5)
- Cdca7 (cell division cycle associated 7)
- Cdk1 (cyclin dependent kinase 1)
- Cdk2 (cyclin dependent kinase 2)
- Cdkn1a (cyclin dependent kinase inhibitor 1A)
- Cdt1 (chromatin licensing and DNA replication factor 1)
- Cenpa (centromere protein A)
- Cenph (centromere protein H)
- Cenpn (centromere protein N)
- Cep55 (centrosomal protein 55)
- Chek1 (checkpoint kinase 1)
- Chtf18 (CTF18, chromosome transmission fidelity factor 18)
- Ckap2 (cytoskeleton associated protein 2)
- Cks1b (CDC28 protein kinase 1b)
- Cks2 (CDC28 protein kinase regulatory subunit 2)
- Clspn (claspin)
- Dbf4 (DBF4 zinc finger)
- Dnajc9 (DnaJ heat shock protein family (Hsp40) member C9)
- Dnmt1 (DNA methyltransferase 1)
- Eif3e (eukaryotic translation initiation factor 3, subunit E)
- Exo1 (exonuclease 1)
- Ezh2 (enhancer of zeste 2 polycomb repressive complex 2 subunit)
- Fen1 (flap structure specific endonuclease 1)
- Fignl1 (fidgetin-like 1)
- Gins1 (GINS complex subunit 1)
- Gins4 (GINS complex subunit 4)
- H2ax (H2A.X variant histone)
- Hirip3 (HIRA interacting protein 3)
- Hmgb2 (high mobility group box 2)
- Kif11 (kinesin family member 11)
- Kif22 (kinesin family member 22)
- Kif23 (kinesin family member 23)
- Kif4 (kinesin family member 4)
- Kntc1 (kinetochore associated 1)
- Lig1 (ligase I, DNA, ATP-dependent)
- Lsm2 (LSM2 homolog, U6 small nuclear RNA and mRNA degradation associated)
- Mcm10 (minichromosome maintenance 10 replication initiation factor)
- Mcm2 (minichromosome maintenance complex component 2)
- Mcm3 (minichromosome maintenance complex component 3)
- Mcm4 (minichromosome maintenance complex component 4)
- Mcm6 (minichromosome maintenance complex component 6)
- Melk (maternal embryonic leucine zipper kinase)
- Mki67 (antigen identified by monoclonal antibody Ki 67)
- Msh6 (mutS homolog 6)
- Nasp (nuclear autoantigenic sperm protein (histone-binding))
- Ncapg (non-SMC condensin I complex, subunit G)
- Ncapg2 (non-SMC condensin II complex, subunit G2)
- Ncaph (non-SMC condensin I complex, subunit H)
- Ndc80 (NDC80 kinetochore complex component)
- Nup133 (nucleoporin 133)
- Nup37 (nucleoporin 37)
- Orc1 (origin recognition complex, subunit 1)
- Orc2 (origin recognition complex, subunit 2)
- Orc3 (origin recognition complex, subunit 3)
- Orc4 (origin recognition complex, subunit 4)
- Orc5 (origin recognition complex, subunit 5)
- Orc6 (origin recognition complex, subunit 6)
- Pbk (PDZ binding kinase)
- Pcna (proliferating cell nuclear antigen)
- Plk1 (polo like kinase 1)
- Plk4 (polo like kinase 4)
- Pola1 (polymerase (DNA directed), alpha 1)
- Pola2 (polymerase (DNA directed), alpha 2)
- Pold1 (polymerase (DNA directed), delta 1, catalytic subunit)
- Pold2 (polymerase (DNA directed), delta 2, regulatory subunit)
- Pole (polymerase (DNA directed), epsilon)
- Pole2 (polymerase (DNA directed), epsilon 2 (p59 subunit))
- Prim1 (DNA primase, p49 subunit)
- Prim2 (DNA primase, p58 subunit)
- Racgap1 (Rac GTPase-activating protein 1)
- Rb1 (RB transcriptional corepressor 1)
- Rcc2 (regulator of chromosome condensation 2)
- Rfc2 (replication factor C (activator 1) 2)
- Rfc3 (replication factor C (activator 1) 3)
- Rnaseh2a (ribonuclease H2, large subunit)
- Rpa1 (replication protein A1)
- Rpa2 (replication protein A2)
- Rpa3 (replication protein A3)
- Rrm1 (ribonucleotide reductase M1)
- Rrm2 (ribonucleotide reductase M2)
- Sgo1 (shugoshin 1)
- Shcbp1 (Shc SH2-domain binding protein 1)
- Skp2 (S-phase kinase-associated protein 2)
- Slbp (stem-loop binding protein)
- Smc4 (structural maintenance of chromosomes 4)
- Spag5 (sperm associated antigen 5)
- Spc25 (SPC25, NDC80 kinetochore complex component, homolog (S. cerevisiae))
- Timeless (timeless circadian clock 1)
- Tipin (timeless interacting protein)
- Tk1 (thymidine kinase 1)
- Top2a (topoisomerase (DNA) II alpha)
- Tpx2 (TPX2, microtubule-associated)
- Trip13 (thyroid hormone receptor interactor 13)
- Ttk (Ttk protein kinase)
- Tyms (thymidylate synthase)
- Ube2c (ubiquitin-conjugating enzyme E2C)
- Uhrf1 (ubiquitin-like, containing PHD and RING finger domains, 1)
- Zwilch (zwilch kinetochore protein)
